Organism: Homo sapiens
Source: Harmonizome dataset GAD Gene-Disease Associations
Set type: disease
Association: gene-disease associations curated from genetic association studies
Measurement: genetic association by data aggregation from genome-wide association and other genetic association studies

Genes (25):
- WT1 (WT1 transcription factor)
- TNF (tumor necrosis factor)
- STAT6 (signal transducer and activator of transcription 6)
- MIF (macrophage migration inhibitory factor)
- NPHS1 (NPHS1 adhesion molecule, nephrin)
- HLA-DRB1 (major histocompatibility complex, class II, DR beta 1)
- HLA-DQB1 (major histocompatibility complex, class II, DQ beta 1)
- ACE (angiotensin I converting enzyme)
- IL6 (interleukin 6)
- GSTT1 (glutathione S-transferase theta 1)
- HLA-A (major histocompatibility complex, class I, A)
- FCER1G (Fc epsilon receptor Ig)
- NR3C1 (nuclear receptor subfamily 3 group C member 1)
- TGFB1 (transforming growth factor beta 1)
- LAMB2 (laminin subunit beta 2)
- NPHS2 (NPHS2 stomatin family member, podocin)
- GPC5 (glypican 5)
- IL13 (interleukin 13)
- IL4R (interleukin 4 receptor)
- IL4 (interleukin 4)
- GSTP1 (glutathione S-transferase pi 1)
- IL1RN (interleukin 1 receptor antagonist)
- APOE (apolipoprotein E)
- IL1B (interleukin 1 beta)
- GSTM1 (glutathione S-transferase mu 1)

Set: nephrotic syndrome
Xref MGI. (Human Disease Ontology, DOID_1184)
